mcfd2
Homo sapiens, Harmonizome dataset GeneRIF Biological Term Annotations

multiple coagulation factor deficiency 2. This gene encodes a soluble luminal protein with two calmodulin-like EF-hand motifs at its C-terminus. This protein forms a complex with LAMN1 (lectin mannose binding protein 1; also known as ERGIC-53) that facilitates the transport of coagulation factors V (FV) and VIII (FVIII) from the endoplasmic reticulum to the Golgi apparatus via an endoplasmic reticulum Golgi intermediate compartment (ERGIC). Mutations in this gene cause combined deficiency of FV and FVIII (F5F8D); a rare autosomal recessive bleeding disorder characterized by mild to moderate bleeding and coordinate reduction in plasma FV and FVIII levels. This protein has also been shown to maintain stem cell potential in adult central nervous system and is a marker for testicular germ cell tumors. The 3' UTR of this gene contains a transposon-like human repeat element named 'THE 1'. A processed RNA pseudogene of this gene is on chromosome 6p22.1. Alternative splicing results in multiple transcript variants encoding distinct isoforms. [provided by RefSeq, Jun 2010] (NCBI Entrez Gene Database, 90411)

Set type: biological term
Association: gene-biological term associations from literature-supported statements describing functions of genes
Measurement: association by literature curation

Genes (5):
- LMAN1 (lectin, mannose binding 1)
- MCFD2 (multiple coagulation factor deficiency 2, ER cargo receptor complex subunit)
- F8 (coagulation factor VIII)
- LMAN1L (lectin, mannose binding 1 like)
- F5 (coagulation factor V)
